PMC7386311-mmc3.xlsx-VENN DOWN-71 Common Elements In icSARS And H1N1
Homo sapiens, Enrichr library Rummagene signatures

Study: PMC7386311
Set type: gene sets mined from supplementary tables of open-access papers
Resource: https://rummagene.com/

Labelled down (57):
ACACA AMD1 AP5M1 ATP7B B3GAT2 BRI3BP BUB3 CA12 CCNO CEMIP CNST COBLL1 CPM CPS1 CRACR2A DNAJC21 EPB41L4A ERC1 EXO1 FAM199X GADD45G GALNT16 GM2A GNRH1 ISM1
KMT2A KRT28 LARP1B LHX2 MCUR1 METTL2A METTL2B MTHFR MYCL MYCLP1 OCA2 OTUD1 PCLO PLPPR3 PRKAA2 PRSS23 PTCH1 PTGS1 RBIS ROPN1 ROPN1B SCRN3 SHISA9 SLC24A3 SLC5A5
SOWAHD SYT16 TMEM132B TSPAN5 UGGT1 XBP1 ZNF740
